Set: decreased exploration in new environment
Species: Mus musculus (genes given as human orthologs)
Database: Harmonizome dataset MPO Gene-Phenotype Associations
Description: less amount of time spent investigating a new location (Mammalian Phenotype Ontology, MP_0001417)
Link: http://www.informatics.jax.org/searches/Phat.cgi?id=MP:0001417
Set type: phenotype
Association: gene-phenotype associations from phenotyping studies of knockout mice
Measurement: association by various assays depending on phenotype

Genes (78):
- FOXP2 (forkhead box P2)
- ADORA2A (adenosine A2a receptor)
- APP (amyloid beta precursor protein)
- NOTCH3 (notch receptor 3)
- SLC6A4 (solute carrier family 6 member 4)
- PLAUR (plasminogen activator, urokinase receptor)
- PLAT (plasminogen activator, tissue type)
- SSTR2 (somatostatin receptor 2)
- SP4 (Sp4 transcription factor)
- KCNB2 (potassium voltage-gated channel subfamily B member 2)
- KCNJ11 (potassium inwardly rectifying channel subfamily J member 11)
- LRRN1 (leucine rich repeat neuronal 1)
- MAP1B (microtubule associated protein 1B)
- CNR1 (cannabinoid receptor 1)
- PDE10A (phosphodiesterase 10A)
- BACE1 (beta-secretase 1)
- IGF2BP1 (insulin like growth factor 2 mRNA binding protein 1)
- TRMT1L (tRNA methyltransferase 1L)
- MAGED1 (MAGE family member D1)
- EHMT1 (euchromatic histone lysine methyltransferase 1)
- CPLX2 (complexin 2)
- SHANK3 (SH3 and multiple ankyrin repeat domains 3)
- RGS7 (regulator of G protein signaling 7)
- CKMT1A (creatine kinase, mitochondrial 1A)
- HTR4 (5-hydroxytryptamine receptor 4)
- TRIB2 (tribbles pseudokinase 2)
- SLC12A6 (solute carrier family 12 member 6)
- NPY (neuropeptide Y)
- NAV2 (neuron navigator 2)
- GRIA2 (glutamate ionotropic receptor AMPA type subunit 2)
- ERCC2 (ERCC excision repair 2, TFIIH core complex helicase subunit)
- GRIA4 (glutamate ionotropic receptor AMPA type subunit 4)
- ATXN1 (ataxin 1)
- ESR2 (estrogen receptor 2)
- MAPK8IP2 (mitogen-activated protein kinase 8 interacting protein 2)
- HDC (histidine decarboxylase)
- PRKN (parkin RBR E3 ubiquitin protein ligase)
- WFS1 (wolframin ER transmembrane glycoprotein)
- ALS2 (alsin Rho guanine nucleotide exchange factor ALS2)
- AAAS (aladin WD repeat nucleoporin)
- RORB (RAR related orphan receptor B)
- SLC9A1 (solute carrier family 9 member A1)
- NR2E1 (nuclear receptor subfamily 2 group E member 1)
- MPST (mercaptopyruvate sulfurtransferase)
- GTF2I (general transcription factor IIi)
- HIPK2 (homeodomain interacting protein kinase 2)
- NPY1R (neuropeptide Y receptor Y1)
- SERPINI1 (serpin family I member 1)
- ARHGEF9 (Cdc42 guanine nucleotide exchange factor 9)
- RALBP1 (ralA binding protein 1)
- ZDHHC8 (zDHHC palmitoyltransferase 8)
- MAN2B1 (mannosidase alpha class 2B member 1)
- ARSG (arylsulfatase G)
- RTN4R (reticulon 4 receptor)
- SPPL3 (signal peptide peptidase like 3)
- ATP1A1 (ATPase Na+/K+ transporting subunit alpha 1)
- GRID2 (glutamate ionotropic receptor delta type subunit 2)
- CACNA1C (calcium voltage-gated channel subunit alpha1 C)
- CADPS2 (calcium dependent secretion activator 2)
- CHRD (chordin)
- ADRA1B (adrenoceptor alpha 1B)
- ATXN3 (ataxin 3)
- PITX3 (paired like homeodomain 3)
- CAV1 (caveolin 1)
- CYP7A1 (cytochrome P450 family 7 subfamily A member 1)
- GRM8 (glutamate metabotropic receptor 8)
- LRRTM1 (leucine rich repeat transmembrane neuronal 1)
- HPRT1 (hypoxanthine phosphoribosyltransferase 1)
- APOE (apolipoprotein E)
- ZMIZ2 (zinc finger MIZ-type containing 2)
- GSK3B (glycogen synthase kinase 3 beta)
- AGTR2 (angiotensin II receptor type 2)
- GRM1 (glutamate metabotropic receptor 1)
- HRH1 (histamine receptor H1)
- SLC17A5 (solute carrier family 17 member 5)
- DRD4 (dopamine receptor D4)
- BDNF (brain derived neurotrophic factor)
- DYNC1LI1 (dynein cytoplasmic 1 light intermediate chain 1)
